Organism: Homo sapiens
Source: DSigDB
Evidence: Therapeutic Target Database

Inhibitor (4):
- ADORA3 (adenosine A3 receptor)
- ADORA1 (adenosine A1 receptor)
- ADORA2A (adenosine A2a receptor)
- ADORA2B (adenosine A2b receptor)

Antagonist (1):
CYSLTR1

Compound: Methylthioadenosine
